chronic venous insufficiency
Drosophila melanogaster, Alliance of Genome Resources disease annotations

A venous insufficiency that is characterized by lower extremity swelling, hyperpigmentation, pruritus and venous ulceration caused by blood pooling in the veins.

Identifier: DOID:0050853
Synonyms: Chronic Venous Disease; Chronic Venous Insufficiencies
Parent terms: is a venous insufficiency
Evidence codes: IEA electronic annotation

Associated genes (2):
- CatB (Catalase B): marker via orthology, IEA based on CAT (Hsa)
- Cat (Catalase): marker via orthology, IEA based on CAT (Hsa)
